Organism: Homo sapiens
Source: miEAA, NPInter mature

microRNAs (86):
hsa-miR-582-3p, hsa-miR-518d-3p, hsa-miR-506-3p, hsa-miR-520g-3p, hsa-miR-3133, hsa-miR-545-3p, hsa-miR-148a-3p, hsa-miR-647, hsa-miR-3163, hsa-miR-3154, hsa-miR-663a, hsa-miR-186-3p, hsa-miR-650, hsa-miR-30a-3p, hsa-miR-454-3p, hsa-miR-635, hsa-miR-1252-5p, hsa-miR-124-3p, hsa-miR-30e-3p, hsa-miR-148b-3p, hsa-miR-493-3p, hsa-miR-1279, hsa-miR-153-3p, hsa-miR-3190-5p, hsa-miR-128-3p,
hsa-miR-1244, hsa-miR-488-3p, hsa-miR-222-3p, hsa-miR-3185, hsa-miR-301a-3p, hsa-miR-17-3p, hsa-miR-206, hsa-miR-30b-3p, hsa-miR-520c-3p, hsa-miR-519b-3p, hsa-miR-486-3p, hsa-miR-30d-3p, hsa-miR-29a-3p, hsa-miR-199a-3p, hsa-miR-30c-1-3p, hsa-miR-3153, hsa-miR-1202, hsa-miR-155-3p, hsa-miR-561-3p, hsa-miR-519c-3p, hsa-miR-93-3p, hsa-miR-526a-5p, hsa-miR-940, hsa-miR-3121-3p, hsa-miR-139-3p,
hsa-miR-4286, hsa-miR-518f-3p, hsa-miR-199b-3p, hsa-miR-518e-3p, hsa-miR-1-3p, hsa-miR-106a-3p, hsa-miR-523-3p, hsa-miR-448, hsa-miR-3129-5p, hsa-miR-1248, hsa-miR-1469, hsa-miR-301b-3p, hsa-miR-122-3p, hsa-miR-152-3p, hsa-miR-519a-3p, hsa-miR-4295, hsa-miR-613, hsa-miR-1260a, hsa-miR-640, hsa-miR-892a, hsa-miR-1825, hsa-miR-412-3p, hsa-miR-517b-3p, hsa-miR-520h, hsa-miR-20a-3p,
hsa-miR-581, hsa-miR-3189-3p, hsa-miR-130b-3p, hsa-miR-130a-3p, hsa-miR-517-5p, hsa-miR-3194-5p, hsa-miR-1260b, hsa-miR-610, hsa-miR-3197, hsa-miR-302a-3p, hsa-miR-522-3p

microRNA set: TMSB4X
